Organism: Mus musculus
Source: Gene Ontology annotations
Aspect: biological process
Evidence codes: IEA electronic annotation; IMP mutant phenotype; ISO sequence orthology; ISS sequence or structural similarity

Genes annotated directly (7):
- Nr1h3 (nuclear receptor subfamily 1, group H, member 3): involved in, IMP PMID:16325781
- Xbp1 (X-box binding protein 1): involved in, IMP PMID:18556558
- Rab18 (RAB18, member RAS oncogene family): involved in, ISS; IEA; ISO
- Nus1 (NUS1 dehydrodolichyl diphosphate synthase subunit): acts upstream of or within, IMP PMID:19723497
- Scd1 (stearoyl-Coenzyme A desaturase 1): involved in, IMP PMID:10854228
- Abcd1 (ATP-binding cassette, sub-family D member 1): involved in, IMP PMID:16213491
- Abcg8 (ATP binding cassette subfamily G member 8): acts upstream of or within, IMP PMID:15040800

Further genes annotated to more specific terms (110):
- Abca1 (ATP-binding cassette, sub-family A member 1)
- Abca2 (ATP-binding cassette, sub-family A member 2)
- Abca5 (ATP-binding cassette, sub-family A member 5)
- Abcb11 (ATP-binding cassette, sub-family B member 11)
- Abcg1 (ATP binding cassette subfamily G member 1)
- Abcg4 (ATP binding cassette subfamily G member 4)
- Abcg5 (ATP binding cassette subfamily G member 5)
- Acox1 (acyl-Coenzyme A oxidase 1, palmitoyl)
- Alms1 (ALMS1, centrosome and basal body associated)
- Ampd2 (adenosine monophosphate deaminase 2)
- Angptl3 (angiopoietin-like 3)
- Apoa1 (apolipoprotein A-I)
- Apoa2 (apolipoprotein A-II)
- Apoa4 (apolipoprotein A-IV)
- Apoa5 (apolipoprotein A-V)
- Apob (apolipoprotein B)
- Apoc3 (apolipoprotein C-III)
- Apoe (apolipoprotein E)
- Cav1 (caveolin 1, caveolae protein)
- Cav3 (caveolin 3)
- Ccdc22 (coiled-coil domain containing 22)
- Cd24a (CD24a antigen)
- Ces1a (carboxylesterase 1A)
- Ces1e (carboxylesterase 1E)
- Ces1f (carboxylesterase 1F)
- Commd1 (COMM domain containing 1)
- Commd9 (COMM domain containing 9)
- Cyp39a1 (cytochrome P450, family 39, subfamily a, polypeptide 1)
- Cyp7a1 (cytochrome P450, family 7, subfamily a, polypeptide 1)
- Cyp7b1 (cytochrome P450, family 7, subfamily b, polypeptide 1)
- Dctn1 (dynactin 1)
- Dgat2 (diacylglycerol O-acyltransferase 2)
- Ehd1 (EH-domain containing 1)
- Ephx2 (epoxide hydrolase 2, cytoplasmic)
- Errfi1 (ERBB receptor feedback inhibitor 1)
- Fabp1 (fatty acid binding protein 1, liver)
- Fabp3 (fatty acid binding protein 3, muscle and heart)
- Fabp4 (fatty acid binding protein 4, adipocyte)
- Fgfr4 (fibroblast growth factor receptor 4)
- Furin (furin, paired basic amino acid cleaving enzyme)
- G6pc1 (glucose-6-phosphatase catalytic subunit 1)
- Gphr (golgi pH regulator)
- Gpihbp1 (GPI-anchored HDL-binding protein 1)
- Gpr180 (G protein-coupled receptor 180)
- Gpr39 (G protein-coupled receptor 39)
- Gramd1b (GRAM domain containing 1B)
- Hdac9 (histone deacetylase 9)
- Hnf4a (hepatic nuclear factor 4, alpha)
- Hpn (hepsin)
- Hsdl2 (hydroxysteroid dehydrogenase like 2)
- Il18 (interleukin 18)
- Insig1 (insulin induced gene 1)
- Lamtor1 (late endosomal/lysosomal adaptor, MAPK and MTOR activator 1)
- Lcat (lecithin cholesterol acyltransferase)
- Ldah (lipid droplet associated hydrolase)
- Ldlr (low density lipoprotein receptor)
- Ldlrap1 (low density lipoprotein receptor adaptor protein 1)
- Lima1 (LIM domain and actin binding 1)
- Lipc (lipase C, hepatic type)
- Lipg (lipase G, endothelial type)
- Lpl (lipoprotein lipase)
- Lrp1b (low density lipoprotein-related protein 1B)
- Lrp5 (low density lipoprotein receptor-related protein 5)
- Malrd1 (MAM and LDL receptor class A domain containing 1)
- Med13 (mediator complex subunit 13)
- Mia2 (MIA SH3 domain ER export factor 2)
- Minar2 (membrane integral NOTCH2 associated receptor 2)
- Mir33 (microRNA 33)
- Mttp (microsomal triglyceride transfer protein)
- Mylip (myosin regulatory light chain interacting protein)
- Ncor1 (nuclear receptor co-repressor 1)
- Negr1 (neuronal growth regulator 1)
- Nfe2l1 (nuclear factor, erythroid derived 2,-like 1)
- Npc1 (NPC intracellular cholesterol transporter 1)
- Npc1l1 (NPC1 like intracellular cholesterol transporter 1)
- Npc2 (NPC intracellular cholesterol transporter 2)
- Nr1d1 (nuclear receptor subfamily 1, group D, member 1)
- Nr1h2 (nuclear receptor subfamily 1, group H, member 2)
- Nr1h4 (nuclear receptor subfamily 1, group H, member 4)
- Nr1h5 (nuclear receptor subfamily 1, group H, member 5)
- Nr5a2 (nuclear receptor subfamily 5, group A, member 2)
- Osbpl1a (oxysterol binding protein-like 1A)
- Pcsk5 (proprotein convertase subtilisin/kexin type 5)
- Pcsk9 (proprotein convertase subtilisin/kexin type 9)
- Pex2 (peroxisomal biogenesis factor 2)
- Pla2g10 (phospholipase A2, group X)
- Pla2g12b (phospholipase A2, group XIIB)
- Plpp6 (phospholipid phosphatase 6)
- Plscr3 (phospholipid scramblase 3)
- Pnlip (pancreatic lipase)
- Pnliprp1 (pancreatic lipase related protein 1)
- Pnliprp2 (pancreatic lipase-related protein 2)
- Rab7 (RAB7, member RAS oncogene family)
- Raly (hnRNP-associated with lethal yellow)
- Rilp (Rab interacting lysosomal protein)
- Rora (RAR-related orphan receptor alpha)
- Scarb1 (scavenger receptor class B, member 1)
- Sec24a (SEC24 homolog A, COPII coat complex component)
- Sirt1 (sirtuin 1)
- Slc37a4 (solute carrier family 37 (glucose-6-phosphate transporter), member 4)
- Slco1a6 (solute carrier organic anion transporter family, member 1a6)
- Soat1
- Soat2
- Srebf2
- Tmem97 (transmembrane protein 97)
- Tsku (tsukushi, small leucine rich proteoglycan)
- Tspo (translocator protein)
- Ttc39b (tetratricopeptide repeat domain 39B)
- Vapa (vesicle-associated membrane protein, associated protein A)
- Washc5 (WASH complex subunit 5)

GO term: sterol homeostasis
Any process involved in the maintenance of an internal steady state of sterol within an organism or cell.
Identifier: GO:0055092
Parent terms: is a lipid homeostasis
Child terms with annotated genes: cholesterol homeostasis (115)
